TOLLIP-AS1
Homo sapiens, Enrichr library lncHUB lncRNA Co-Expression

Set type: genes whose expression correlates most with the named gene across public RNA-seq samples
Resource: https://amp.pharm.mssm.edu/lnchub/

Genes (100):
ABHD14A, ABHD14B, ALKBH7, ARIH2OS, ATP5F1D, C10orf143, C11orf68, C11orf71, C19orf73, CCDC106, CCDC142, CCDC159, CDPF1, CFAP410, CHCHD5, CNBD2, COQ4, CUEDC2, CUTA, CYB5D2, DALRD3, DEAF1, DGCR6L, DNAJC30, DNAJC4,
DPM3, ECI1, EDF1, EIF4EBP3, ELAC1, ELP6, ENDOV, FBXL15, FBXL9P, FBXW4, FIS1, FMC1, GABARAP, GATD1, GPR137, HEXIM2, HINT2, INCA1, INO80B, INO80B-WBP1, JMJD8, LYRM9, MACROD1, MBLAC1, MDP1,
MICOS13, MRPL40, MRPL41, MRPL53, MRPL57, NDUFAF3, NDUFB10, NFKBIL1, NME3, NPRL2, NSMCE1, NUDT16L1, OXLD1, PEX11G, PEX39, PIGH, RNASEH2C, SCAND1, SCRN2, SGF29, SIRT3, SMDT1, SNRNP35, SPSB3, STKLD1,
STUB1, SURF1, TAF6L, TCEA2, TCTA, TEX264, TMEM115, TMEM222, TMEM42, TMEM80, TRPT1, TUT1, TZMP1, UBXN6, UCK1, UQCC5, VPS28, WBP1, WDR83, ZBED11, ZNF32, ZNF446, ZNF580, ZNF688, ZNF837
